Disease: Dandy-Walker syndrome
Species: Homo sapiens
Database: Rat Genome Database disease ontology annotations
Description: A cerebellar disease that is characterized by hypoplasia and upward rotation of the cerebellar vermis and cystic dilation of the fourth ventricle.
Identifier: DOID:2785
Synonyms: atresia of foramina of Magendie and Luschka; Dandy-Walker complex; Dandy-Walker deformities; Dandy-Walker deformity; DWS; familial Dandy-Walker syndrome
Parent terms: is a hydrocephalus; is a syndrome; is a cerebellar disease; is a Nervous System Malformations
Child terms with annotated genes: Ritscher-Schinzel syndrome (5); syndromic X-linked intellectual disability 5 (2); Renal-Hepatic-Pancreatic Dysplasia 1 (1); Dandy Walker Cyst (3)
Evidence codes: EXP inferred from experiment; IAGP association of genotype and phenotype; ISS sequence or structural similarity

Genes annotated directly (37):
- AGRN (agrin): IAGP from ClinVar PMID:25741868
- ALDH7A1 (aldehyde dehydrogenase 7 family member A1): IAGP from ClinVar PMID:25741868
- ARMC9 (armadillo repeat containing 9): IAGP from ClinVar PMID:25741868; IAGP from ClinVar PMID:28492532
- ASPM (assembly factor for spindle microtubules): IAGP from ClinVar PMID:19028728
- BRAF (B-Raf proto-oncogene, serine/threonine kinase): IAGP from ClinVar PMID:16523510
- CC2D2A (coiled-coil and C2 domain containing 2A): IAGP from ClinVar PMID:19574260
- CHD7 (chromodomain helicase DNA binding protein 7): IAGP from ClinVar; IAGP from ClinVar PMID:18505430
- CHD8 (chromodomain helicase DNA binding protein 8): IAGP from ClinVar PMID:25741868
- CHMP1A (charged multivesicular body protein 1A): IAGP from ClinVar
- CSPP1 (centrosome and spindle pole associated protein 1): IAGP from ClinVar PMID:25741868
- DDX3X (DEAD-box helicase 3 X-linked): IAGP from ClinVar PMID:22722829
- DEPDC5 (DEP domain containing 5, GATOR1 subcomplex subunit): IAGP from ClinVar PMID:25741868
- EXOC3L2 (exocyst complex component 3 like 2): IAGP from ClinVar
- FOXC1 (forkhead box C1): EXP from CTD PMID:19668217
- FTO (FTO alpha-ketoglutarate dependent dioxygenase): IAGP from ClinVar PMID:28492532
- GTF2A1 (general transcription factor IIA subunit 1): IAGP from ClinVar PMID:25741868
- ITPR1 (inositol 1,4,5-trisphosphate receptor type 1): IAGP from ClinVar; IAGP from ClinVar PMID:25741868
- KIAA0586 (KIAA0586): IAGP from ClinVar PMID:25741868
- KMT2D (lysine methyltransferase 2D): IAGP from ClinVar PMID:25741868
- KYNU (kynureninase): IAGP from ClinVar PMID:25741868
- MED13L (mediator complex subunit 13L): IAGP from ClinVar
- MID1 (midline 1): IAGP from ClinVar PMID:15121778
- MYT1L (myelin transcription factor 1 like): IAGP from ClinVar PMID:25741868
- OPHN1 (oligophrenin 1): IAGP from ClinVar PMID:25741868
- PDGFRB (platelet derived growth factor receptor beta): IAGP from ClinVar PMID:12181311
- PGAP2 (post-GPI attachment to proteins 2): IAGP from ClinVar PMID:25741868
- PIBF1 (progesterone immunomodulatory binding factor 1): IAGP from ClinVar PMID:31474318
- PKD1 (polycystin 1, transient receptor potential channel interacting): IAGP from ClinVar PMID:11967008
- SETD5 (SET domain containing 5): IAGP from ClinVar PMID:28492532
- SMARCA4 (SWI/SNF related BAF chromatin remodeling complex subunit ATPase 4): IAGP from ClinVar PMID:25741868
- TMEM138 (transmembrane protein 138): IAGP from ClinVar PMID:22282472
- TUBA1A (tubulin alpha 1a): IAGP from ClinVar PMID:20466733; IAGP from ClinVar PMID:25741868
- TUBB (tubulin beta class I): IAGP from ClinVar; IAGP from ClinVar PMID:25741868
- TUBB3 (tubulin beta 3 class III): IAGP from ClinVar PMID:18414213
- ZIC1 (Zic family zinc finger 1): IAGP PMID:15338008; ISS from MouseDO
- ZIC4 (Zic family zinc finger 4): ISS from MouseDO
- ZNF423 (zinc finger protein 423): ISS from MouseDO

Further genes annotated to more specific terms (10):
- CCDC22 (CCC complex scaffolding subunit CCDC22)
- DPYSL5 (dihydropyrimidinase like 5)
- LOC129937586
- AP1S2 (adaptor related protein complex 1 subunit sigma 2)
- DOK7 (docking protein 7)
- NPHP3-ACAD11 (NPHP3-ACAD11 readthrough (NMD candidate))
- WASHC5 (WASH complex subunit 5)
- NPHP3 (nephrocystin 3)
- CUL4B (cullin 4B)
- VPS35L (VPS35 endosomal protein sorting factor like)
